microRNA set: activation of GTPase activity (GO:0090630)
Species: Homo sapiens
Database: miEAA, GO Annotations indirect mature

microRNAs (1111):
hsa-let-7a-2-3p, hsa-let-7a-3p, hsa-let-7a-5p, hsa-let-7b-3p, hsa-let-7b-5p, hsa-let-7c-5p, hsa-let-7d-5p, hsa-let-7e-5p, hsa-let-7f-1-3p, hsa-let-7f-5p, hsa-let-7g-3p, hsa-let-7g-5p, hsa-miR-1-3p, hsa-miR-101-3p, hsa-miR-103a-2-5p, hsa-miR-103a-3p, hsa-miR-106a-3p, hsa-miR-106a-5p, hsa-miR-106b-5p, hsa-miR-10a-5p, hsa-miR-10b-5p, hsa-miR-1178-5p, hsa-miR-1182, hsa-miR-1185-5p, hsa-miR-1193,
hsa-miR-1197, hsa-miR-1199-5p, hsa-miR-1200, hsa-miR-1207-3p, hsa-miR-1207-5p, hsa-miR-122-5p, hsa-miR-1224-3p, hsa-miR-1225-3p, hsa-miR-1226-3p, hsa-miR-1227-5p, hsa-miR-122b-3p, hsa-miR-122b-5p, hsa-miR-1233-5p, hsa-miR-1236-3p, hsa-miR-1237-3p, hsa-miR-1237-5p, hsa-miR-1238-3p, hsa-miR-1238-5p, hsa-miR-124-3p, hsa-miR-1245b-3p, hsa-miR-1245b-5p, hsa-miR-1247-3p, hsa-miR-1248, hsa-miR-1249-5p, hsa-miR-1250-3p,
hsa-miR-1252-3p, hsa-miR-1253, hsa-miR-1255a, hsa-miR-1255b-2-3p, hsa-miR-1255b-5p, hsa-miR-1257, hsa-miR-125a-3p, hsa-miR-125a-5p, hsa-miR-125b-5p, hsa-miR-126-3p, hsa-miR-1260a, hsa-miR-1260b, hsa-miR-1262, hsa-miR-1267, hsa-miR-1268a, hsa-miR-1268b, hsa-miR-1271-5p, hsa-miR-1273h-5p, hsa-miR-1275, hsa-miR-1277-5p, hsa-miR-1278, hsa-miR-128-1-5p, hsa-miR-128-2-5p, hsa-miR-128-3p, hsa-miR-1284,
hsa-miR-1285-3p, hsa-miR-1286, hsa-miR-129-5p, hsa-miR-1290, hsa-miR-1293, hsa-miR-1295b-5p, hsa-miR-1296-5p, hsa-miR-1297, hsa-miR-1298-5p, hsa-miR-1301-3p, hsa-miR-1304-3p, hsa-miR-1307-3p, hsa-miR-130a-3p, hsa-miR-130b-3p, hsa-miR-130b-5p, hsa-miR-132-3p, hsa-miR-1321, hsa-miR-1323, hsa-miR-133a-5p, hsa-miR-1343-5p, hsa-miR-135a-5p, hsa-miR-135b-3p, hsa-miR-135b-5p, hsa-miR-136-5p, hsa-miR-137-3p,
hsa-miR-138-5p, hsa-miR-139-5p, hsa-miR-140-3p, hsa-miR-141-3p, hsa-miR-141-5p, hsa-miR-142-3p, hsa-miR-143-3p, hsa-miR-143-5p, hsa-miR-145-3p, hsa-miR-1468-3p, hsa-miR-146a-3p, hsa-miR-147a, hsa-miR-148a-5p, hsa-miR-148b-5p, hsa-miR-149-3p, hsa-miR-149-5p, hsa-miR-150-5p, hsa-miR-151a-3p, hsa-miR-151a-5p, hsa-miR-153-3p, hsa-miR-153-5p, hsa-miR-155-3p, hsa-miR-155-5p, hsa-miR-15a-5p, hsa-miR-15b-3p,
hsa-miR-15b-5p, hsa-miR-16-2-3p, hsa-miR-16-5p, hsa-miR-17-5p, hsa-miR-181a-5p, hsa-miR-181b-5p, hsa-miR-181c-5p, hsa-miR-181d-3p, hsa-miR-181d-5p, hsa-miR-182-5p, hsa-miR-1825, hsa-miR-1827, hsa-miR-183-5p, hsa-miR-185-5p, hsa-miR-186-3p, hsa-miR-186-5p, hsa-miR-188-3p, hsa-miR-18a-3p, hsa-miR-18a-5p, hsa-miR-1908-5p, hsa-miR-1909-3p, hsa-miR-190a-3p, hsa-miR-191-3p, hsa-miR-191-5p, hsa-miR-1910-3p,
hsa-miR-1912-3p, hsa-miR-1913, hsa-miR-1914-3p, hsa-miR-192-3p, hsa-miR-192-5p, hsa-miR-193b-3p, hsa-miR-193b-5p, hsa-miR-194-3p, hsa-miR-195-3p, hsa-miR-195-5p, hsa-miR-196a-3p, hsa-miR-197-3p, hsa-miR-198, hsa-miR-199a-5p, hsa-miR-199b-5p, hsa-miR-19a-3p, hsa-miR-19a-5p, hsa-miR-19b-1-5p, hsa-miR-19b-2-5p, hsa-miR-19b-3p, hsa-miR-200a-3p, hsa-miR-200c-3p, hsa-miR-202-3p, hsa-miR-202-5p, hsa-miR-203a-3p,
hsa-miR-203a-5p, hsa-miR-203b-3p, hsa-miR-204-5p, hsa-miR-2052, hsa-miR-20a-5p, hsa-miR-20b-5p, hsa-miR-21-3p, hsa-miR-21-5p, hsa-miR-210-3p, hsa-miR-211-3p, hsa-miR-211-5p, hsa-miR-2114-3p, hsa-miR-2115-3p, hsa-miR-212-5p, hsa-miR-215-5p, hsa-miR-216a-3p, hsa-miR-216a-5p, hsa-miR-216b-5p, hsa-miR-218-1-3p, hsa-miR-218-2-3p, hsa-miR-218-5p, hsa-miR-219a-1-3p, hsa-miR-219b-3p, hsa-miR-22-3p, hsa-miR-221-3p,
hsa-miR-221-5p, hsa-miR-222-3p, hsa-miR-223-3p, hsa-miR-223-5p, hsa-miR-224-3p, hsa-miR-224-5p, hsa-miR-2355-5p, hsa-miR-2392, hsa-miR-23a-3p, hsa-miR-23b-3p, hsa-miR-24-3p, hsa-miR-2467-3p, hsa-miR-25-3p, hsa-miR-25-5p, hsa-miR-2682-3p, hsa-miR-2682-5p, hsa-miR-26a-5p, hsa-miR-26b-5p, hsa-miR-27a-3p, hsa-miR-27b-3p, hsa-miR-28-5p, hsa-miR-2861, hsa-miR-2909, hsa-miR-296-5p, hsa-miR-297,
hsa-miR-298, hsa-miR-299-5p, hsa-miR-29a-3p, hsa-miR-29a-5p, hsa-miR-29b-2-5p, hsa-miR-29b-3p, hsa-miR-29c-3p, hsa-miR-300, hsa-miR-301a-3p, hsa-miR-301b-3p, hsa-miR-302a-3p, hsa-miR-302a-5p, hsa-miR-302b-3p, hsa-miR-302b-5p, hsa-miR-302c-3p, hsa-miR-302c-5p, hsa-miR-302d-3p, hsa-miR-302d-5p, hsa-miR-302e, hsa-miR-302f, hsa-miR-3065-3p, hsa-miR-3065-5p, hsa-miR-3074-3p, hsa-miR-30a-5p, hsa-miR-30b-3p,
hsa-miR-30b-5p, hsa-miR-30c-1-3p, hsa-miR-30c-2-3p, hsa-miR-30c-5p, hsa-miR-30d-5p, hsa-miR-30e-3p, hsa-miR-30e-5p, hsa-miR-31-5p, hsa-miR-3116, hsa-miR-3119, hsa-miR-3120-3p, hsa-miR-3120-5p, hsa-miR-3121-3p, hsa-miR-3121-5p, hsa-miR-3122, hsa-miR-3124-3p, hsa-miR-3125, hsa-miR-3126-5p, hsa-miR-3133, hsa-miR-3135b, hsa-miR-3139, hsa-miR-3140-3p, hsa-miR-3141, hsa-miR-3142, hsa-miR-3144-5p,
hsa-miR-3149, hsa-miR-3150a-3p, hsa-miR-3151-3p, hsa-miR-3153, hsa-miR-3156-3p, hsa-miR-3158-3p, hsa-miR-3158-5p, hsa-miR-3159, hsa-miR-3161, hsa-miR-3163, hsa-miR-3165, hsa-miR-3167, hsa-miR-3170, hsa-miR-3173-3p, hsa-miR-3175, hsa-miR-3177-5p, hsa-miR-3180-5p, hsa-miR-3183, hsa-miR-3184-5p, hsa-miR-3185, hsa-miR-3187-3p, hsa-miR-3187-5p, hsa-miR-3190-5p, hsa-miR-3191-3p, hsa-miR-3191-5p,
hsa-miR-3192-3p, hsa-miR-3192-5p, hsa-miR-3194-5p, hsa-miR-3197, hsa-miR-32-3p, hsa-miR-32-5p, hsa-miR-3202, hsa-miR-320a-3p, hsa-miR-323a-5p, hsa-miR-324-3p, hsa-miR-324-5p, hsa-miR-326, hsa-miR-328-3p, hsa-miR-329-3p, hsa-miR-329-5p, hsa-miR-330-3p, hsa-miR-330-5p, hsa-miR-331-3p, hsa-miR-335-5p, hsa-miR-337-3p, hsa-miR-338-5p, hsa-miR-339-5p, hsa-miR-342-3p, hsa-miR-342-5p, hsa-miR-345-5p,
hsa-miR-34a-5p, hsa-miR-34b-3p, hsa-miR-34b-5p, hsa-miR-34c-5p, hsa-miR-3529-3p, hsa-miR-3605-5p, hsa-miR-3609, hsa-miR-361-3p, hsa-miR-361-5p, hsa-miR-3612, hsa-miR-3613-3p, hsa-miR-3614-5p, hsa-miR-3616-3p, hsa-miR-3616-5p, hsa-miR-362-3p, hsa-miR-3622a-5p, hsa-miR-3622b-5p, hsa-miR-363-3p, hsa-miR-363-5p, hsa-miR-3648, hsa-miR-3650, hsa-miR-3652, hsa-miR-3655, hsa-miR-365a-5p, hsa-miR-365b-5p,
hsa-miR-3660, hsa-miR-3663-5p, hsa-miR-3664-5p, hsa-miR-3665, hsa-miR-3666, hsa-miR-3667-3p, hsa-miR-367-3p, hsa-miR-367-5p, hsa-miR-3671, hsa-miR-3672, hsa-miR-3675-3p, hsa-miR-3675-5p, hsa-miR-3677-5p, hsa-miR-3679-3p, hsa-miR-3679-5p, hsa-miR-3680-3p, hsa-miR-3680-5p, hsa-miR-3681-3p, hsa-miR-3681-5p, hsa-miR-3682-3p, hsa-miR-3689a-3p, hsa-miR-3689b-3p, hsa-miR-3689c, hsa-miR-3689d, hsa-miR-369-3p,
hsa-miR-3692-3p, hsa-miR-3692-5p, hsa-miR-3714, hsa-miR-371a-5p, hsa-miR-371b-3p, hsa-miR-371b-5p, hsa-miR-372-3p, hsa-miR-372-5p, hsa-miR-373-3p, hsa-miR-373-5p, hsa-miR-374c-5p, hsa-miR-375-3p, hsa-miR-376c-3p, hsa-miR-377-5p, hsa-miR-378a-5p, hsa-miR-378g, hsa-miR-381-3p, hsa-miR-381-5p, hsa-miR-383-3p, hsa-miR-384, hsa-miR-3911, hsa-miR-3913-5p, hsa-miR-3915, hsa-miR-3916, hsa-miR-3920,
hsa-miR-3924, hsa-miR-3925-3p, hsa-miR-3926, hsa-miR-3928-3p, hsa-miR-3929, hsa-miR-3934-5p, hsa-miR-3936, hsa-miR-3941, hsa-miR-3960, hsa-miR-3973, hsa-miR-3974, hsa-miR-3977, hsa-miR-410-3p, hsa-miR-421, hsa-miR-423-3p, hsa-miR-423-5p, hsa-miR-424-5p, hsa-miR-4252, hsa-miR-4253, hsa-miR-4255, hsa-miR-4257, hsa-miR-4263, hsa-miR-4267, hsa-miR-4268, hsa-miR-4270,
hsa-miR-4273, hsa-miR-4278, hsa-miR-4280, hsa-miR-4282, hsa-miR-4284, hsa-miR-4287, hsa-miR-4290, hsa-miR-4293, hsa-miR-4295, hsa-miR-4299, hsa-miR-4301, hsa-miR-4302, hsa-miR-4306, hsa-miR-4317, hsa-miR-4323, hsa-miR-4324, hsa-miR-4329, hsa-miR-4421, hsa-miR-4423-3p, hsa-miR-4423-5p, hsa-miR-4428, hsa-miR-4430, hsa-miR-4432, hsa-miR-4433a-3p, hsa-miR-4434,
hsa-miR-4435, hsa-miR-4436a, hsa-miR-4436b-3p, hsa-miR-4436b-5p, hsa-miR-4438, hsa-miR-4441, hsa-miR-4443, hsa-miR-4446-5p, hsa-miR-4448, hsa-miR-4452, hsa-miR-4456, hsa-miR-4463, hsa-miR-4465, hsa-miR-4467, hsa-miR-4468, hsa-miR-4469, hsa-miR-4470, hsa-miR-4473, hsa-miR-4476, hsa-miR-4478, hsa-miR-448, hsa-miR-4481, hsa-miR-4483, hsa-miR-4485-5p, hsa-miR-4486,
hsa-miR-4488, hsa-miR-4494, hsa-miR-449a, hsa-miR-449b-5p, hsa-miR-449c-5p, hsa-miR-4505, hsa-miR-4506, hsa-miR-4509, hsa-miR-450a-1-3p, hsa-miR-450b-5p, hsa-miR-4510, hsa-miR-4511, hsa-miR-4514, hsa-miR-4516, hsa-miR-4517, hsa-miR-451a, hsa-miR-451b, hsa-miR-452-3p, hsa-miR-4522, hsa-miR-4523, hsa-miR-4524a-3p, hsa-miR-4524a-5p, hsa-miR-4524b-3p, hsa-miR-4524b-5p, hsa-miR-4525,
hsa-miR-4526, hsa-miR-4531, hsa-miR-4537, hsa-miR-454-3p, hsa-miR-4540, hsa-miR-455-3p, hsa-miR-4632-3p, hsa-miR-4632-5p, hsa-miR-4633-3p, hsa-miR-4633-5p, hsa-miR-4635, hsa-miR-4638-5p, hsa-miR-4643, hsa-miR-4644, hsa-miR-4645-3p, hsa-miR-4645-5p, hsa-miR-4649-3p, hsa-miR-4651, hsa-miR-4652-3p, hsa-miR-4652-5p, hsa-miR-4659a-3p, hsa-miR-4659b-3p, hsa-miR-466, hsa-miR-4663, hsa-miR-4665-5p,
hsa-miR-4666a-3p, hsa-miR-4666b, hsa-miR-4667-5p, hsa-miR-4668-5p, hsa-miR-4671-3p, hsa-miR-4671-5p, hsa-miR-4672, hsa-miR-4673, hsa-miR-4677-3p, hsa-miR-4677-5p, hsa-miR-4679, hsa-miR-4680-5p, hsa-miR-4681, hsa-miR-4684-5p, hsa-miR-4685-3p, hsa-miR-4685-5p, hsa-miR-4688, hsa-miR-4691-5p, hsa-miR-4692, hsa-miR-4694-3p, hsa-miR-4696, hsa-miR-4697-3p, hsa-miR-4697-5p, hsa-miR-4698, hsa-miR-4699-3p,
hsa-miR-4700-5p, hsa-miR-4701-3p, hsa-miR-4701-5p, hsa-miR-4705, hsa-miR-4707-3p, hsa-miR-4709-5p, hsa-miR-4711-3p, hsa-miR-4711-5p, hsa-miR-4712-3p, hsa-miR-4713-5p, hsa-miR-4714-5p, hsa-miR-4715-5p, hsa-miR-4716-3p, hsa-miR-4720-3p, hsa-miR-4722-3p, hsa-miR-4722-5p, hsa-miR-4723-3p, hsa-miR-4723-5p, hsa-miR-4728-5p, hsa-miR-4730, hsa-miR-4731-5p, hsa-miR-4733-3p, hsa-miR-4733-5p, hsa-miR-4736, hsa-miR-4738-3p,
hsa-miR-4739, hsa-miR-4740-3p, hsa-miR-4743-3p, hsa-miR-4743-5p, hsa-miR-4744, hsa-miR-4745-5p, hsa-miR-4746-3p, hsa-miR-4753-3p, hsa-miR-4753-5p, hsa-miR-4755-3p, hsa-miR-4755-5p, hsa-miR-4756-5p, hsa-miR-4757-5p, hsa-miR-4758-3p, hsa-miR-4758-5p, hsa-miR-4761-3p, hsa-miR-4762-3p, hsa-miR-4763-3p, hsa-miR-4766-5p, hsa-miR-4768-3p, hsa-miR-4768-5p, hsa-miR-4770, hsa-miR-4771, hsa-miR-4772-3p, hsa-miR-4776-3p,
hsa-miR-4778-3p, hsa-miR-4779, hsa-miR-4781-3p, hsa-miR-4786-3p, hsa-miR-4786-5p, hsa-miR-4787-5p, hsa-miR-4789-3p, hsa-miR-4789-5p, hsa-miR-4790-3p, hsa-miR-4793-3p, hsa-miR-4795-5p, hsa-miR-4796-3p, hsa-miR-4797-5p, hsa-miR-4798-3p, hsa-miR-4802-3p, hsa-miR-4803, hsa-miR-4804-3p, hsa-miR-483-3p, hsa-miR-484, hsa-miR-485-3p, hsa-miR-485-5p, hsa-miR-486-3p, hsa-miR-487a-5p, hsa-miR-487b-3p, hsa-miR-487b-5p,
hsa-miR-488-3p, hsa-miR-488-5p, hsa-miR-490-3p, hsa-miR-491-5p, hsa-miR-492, hsa-miR-493-5p, hsa-miR-494-3p, hsa-miR-495-3p, hsa-miR-496, hsa-miR-497-3p, hsa-miR-497-5p, hsa-miR-498-5p, hsa-miR-499a-3p, hsa-miR-499b-3p, hsa-miR-5000-3p, hsa-miR-5001-3p, hsa-miR-5004-3p, hsa-miR-5006-3p, hsa-miR-500b-3p, hsa-miR-5010-5p, hsa-miR-5011-5p, hsa-miR-503-5p, hsa-miR-504-3p, hsa-miR-505-5p, hsa-miR-506-3p,
hsa-miR-507, hsa-miR-508-5p, hsa-miR-5088-3p, hsa-miR-5089-5p, hsa-miR-509-3p, hsa-miR-5093, hsa-miR-5094, hsa-miR-511-3p, hsa-miR-512-3p, hsa-miR-513c-5p, hsa-miR-514a-3p, hsa-miR-514a-5p, hsa-miR-514b-3p, hsa-miR-514b-5p, hsa-miR-515-5p, hsa-miR-5186, hsa-miR-5187-5p, hsa-miR-5189-5p, hsa-miR-518a-5p, hsa-miR-518c-5p, hsa-miR-5192, hsa-miR-5193, hsa-miR-5194, hsa-miR-5197-5p, hsa-miR-519d-3p,
hsa-miR-519d-5p, hsa-miR-519e-5p, hsa-miR-520a-3p, hsa-miR-520a-5p, hsa-miR-520b-3p, hsa-miR-520c-3p, hsa-miR-520d-3p, hsa-miR-520d-5p, hsa-miR-520e-3p, hsa-miR-520f-3p, hsa-miR-520g-3p, hsa-miR-520h, hsa-miR-521, hsa-miR-522-3p, hsa-miR-524-5p, hsa-miR-525-5p, hsa-miR-526b-3p, hsa-miR-526b-5p, hsa-miR-527, hsa-miR-532-5p, hsa-miR-539-5p, hsa-miR-542-5p, hsa-miR-543, hsa-miR-544a, hsa-miR-544b,
hsa-miR-545-5p, hsa-miR-548a-5p, hsa-miR-548aa, hsa-miR-548ab, hsa-miR-548ac, hsa-miR-548ad-5p, hsa-miR-548ae-3p, hsa-miR-548ae-5p, hsa-miR-548ah-3p, hsa-miR-548ah-5p, hsa-miR-548aj-3p, hsa-miR-548aj-5p, hsa-miR-548ak, hsa-miR-548am-3p, hsa-miR-548am-5p, hsa-miR-548an, hsa-miR-548ap-3p, hsa-miR-548ap-5p, hsa-miR-548aq-3p, hsa-miR-548aq-5p, hsa-miR-548ar-5p, hsa-miR-548as-3p, hsa-miR-548as-5p, hsa-miR-548at-3p, hsa-miR-548au-3p,
hsa-miR-548au-5p, hsa-miR-548aw, hsa-miR-548ay-3p, hsa-miR-548ay-5p, hsa-miR-548az-5p, hsa-miR-548b-5p, hsa-miR-548bb-3p, hsa-miR-548bb-5p, hsa-miR-548c-3p, hsa-miR-548c-5p, hsa-miR-548d-3p, hsa-miR-548d-5p, hsa-miR-548f-5p, hsa-miR-548g-5p, hsa-miR-548h-3p, hsa-miR-548h-5p, hsa-miR-548i, hsa-miR-548j-3p, hsa-miR-548j-5p, hsa-miR-548n, hsa-miR-548o-3p, hsa-miR-548o-5p, hsa-miR-548s, hsa-miR-548t-3p, hsa-miR-548t-5p,
hsa-miR-548u, hsa-miR-548w, hsa-miR-548x-3p, hsa-miR-548x-5p, hsa-miR-548y, hsa-miR-548z, hsa-miR-551b-5p, hsa-miR-552-3p, hsa-miR-553, hsa-miR-556-3p, hsa-miR-557, hsa-miR-5580-3p, hsa-miR-5580-5p, hsa-miR-5581-3p, hsa-miR-5582-5p, hsa-miR-5583-3p, hsa-miR-5584-3p, hsa-miR-5584-5p, hsa-miR-5585-3p, hsa-miR-5586-3p, hsa-miR-5587-5p, hsa-miR-5589-5p, hsa-miR-559, hsa-miR-5591-3p, hsa-miR-561-3p,
hsa-miR-562, hsa-miR-567, hsa-miR-5683, hsa-miR-5692a, hsa-miR-5693, hsa-miR-5694, hsa-miR-5695, hsa-miR-5697, hsa-miR-5698, hsa-miR-5699-3p, hsa-miR-5703, hsa-miR-571, hsa-miR-573, hsa-miR-574-5p, hsa-miR-576-5p, hsa-miR-577, hsa-miR-5787, hsa-miR-584-5p, hsa-miR-587, hsa-miR-588, hsa-miR-590-3p, hsa-miR-593-3p, hsa-miR-599, hsa-miR-603, hsa-miR-605-3p,
hsa-miR-607, hsa-miR-6071, hsa-miR-6072, hsa-miR-6076, hsa-miR-6077, hsa-miR-6079, hsa-miR-608, hsa-miR-6080, hsa-miR-6081, hsa-miR-6083, hsa-miR-6085, hsa-miR-6086, hsa-miR-6088, hsa-miR-6089, hsa-miR-612, hsa-miR-6124, hsa-miR-6125, hsa-miR-6127, hsa-miR-6129, hsa-miR-6130, hsa-miR-6131, hsa-miR-6132, hsa-miR-6133, hsa-miR-6134, hsa-miR-615-3p,
hsa-miR-615-5p, hsa-miR-616-5p, hsa-miR-6165, hsa-miR-617, hsa-miR-619-5p, hsa-miR-625-5p, hsa-miR-627-3p, hsa-miR-629-3p, hsa-miR-629-5p, hsa-miR-635, hsa-miR-637, hsa-miR-642b-5p, hsa-miR-644a, hsa-miR-646, hsa-miR-648, hsa-miR-6499-3p, hsa-miR-650, hsa-miR-6500-3p, hsa-miR-6500-5p, hsa-miR-6501-3p, hsa-miR-6501-5p, hsa-miR-6504-3p, hsa-miR-6506-5p, hsa-miR-6509-3p, hsa-miR-651-3p,
hsa-miR-6510-3p, hsa-miR-6511a-3p, hsa-miR-6511a-5p, hsa-miR-6511b-3p, hsa-miR-6512-3p, hsa-miR-6513-3p, hsa-miR-6513-5p, hsa-miR-6516-5p, hsa-miR-652-3p, hsa-miR-655-3p, hsa-miR-655-5p, hsa-miR-656-3p, hsa-miR-657, hsa-miR-658, hsa-miR-661, hsa-miR-663a, hsa-miR-664a-3p, hsa-miR-665, hsa-miR-670-3p, hsa-miR-671-3p, hsa-miR-671-5p, hsa-miR-6715a-3p, hsa-miR-6715b-3p, hsa-miR-6716-5p, hsa-miR-6720-5p,
hsa-miR-6721-5p, hsa-miR-6722-3p, hsa-miR-6724-5p, hsa-miR-6727-3p, hsa-miR-6728-3p, hsa-miR-6729-3p, hsa-miR-6731-5p, hsa-miR-6732-3p, hsa-miR-6732-5p, hsa-miR-6733-5p, hsa-miR-6734-3p, hsa-miR-6734-5p, hsa-miR-6735-5p, hsa-miR-6736-3p, hsa-miR-6736-5p, hsa-miR-6738-5p, hsa-miR-6739-3p, hsa-miR-6739-5p, hsa-miR-6740-5p, hsa-miR-6741-3p, hsa-miR-6741-5p, hsa-miR-6742-5p, hsa-miR-6743-5p, hsa-miR-6744-3p, hsa-miR-6745,
hsa-miR-6746-5p, hsa-miR-6749-3p, hsa-miR-6751-3p, hsa-miR-6752-3p, hsa-miR-6752-5p, hsa-miR-6753-5p, hsa-miR-6754-5p, hsa-miR-6757-5p, hsa-miR-6758-5p, hsa-miR-6760-5p, hsa-miR-6762-5p, hsa-miR-6763-5p, hsa-miR-6764-3p, hsa-miR-6765-5p, hsa-miR-6769a-3p, hsa-miR-6769b-3p, hsa-miR-6770-5p, hsa-miR-6771-3p, hsa-miR-6771-5p, hsa-miR-6772-3p, hsa-miR-6773-5p, hsa-miR-6774-5p, hsa-miR-6776-3p, hsa-miR-6777-5p, hsa-miR-6778-3p,
hsa-miR-6778-5p, hsa-miR-6779-3p, hsa-miR-6779-5p, hsa-miR-6780a-5p, hsa-miR-6780b-3p, hsa-miR-6781-3p, hsa-miR-6781-5p, hsa-miR-6782-5p, hsa-miR-6785-3p, hsa-miR-6785-5p, hsa-miR-6787-3p, hsa-miR-6787-5p, hsa-miR-6788-5p, hsa-miR-6789-5p, hsa-miR-6791-3p, hsa-miR-6792-3p, hsa-miR-6793-3p, hsa-miR-6794-5p, hsa-miR-6796-3p, hsa-miR-6797-3p, hsa-miR-6797-5p, hsa-miR-6799-5p, hsa-miR-6804-5p, hsa-miR-6805-5p, hsa-miR-6807-5p,
hsa-miR-6808-5p, hsa-miR-6809-3p, hsa-miR-6809-5p, hsa-miR-6810-5p, hsa-miR-6811-3p, hsa-miR-6813-3p, hsa-miR-6813-5p, hsa-miR-6814-5p, hsa-miR-6817-3p, hsa-miR-6818-3p, hsa-miR-6823-3p, hsa-miR-6824-3p, hsa-miR-6824-5p, hsa-miR-6825-5p, hsa-miR-6826-5p, hsa-miR-6827-5p, hsa-miR-6828-5p, hsa-miR-6829-3p, hsa-miR-6833-3p, hsa-miR-6836-3p, hsa-miR-6836-5p, hsa-miR-6837-5p, hsa-miR-6838-3p, hsa-miR-6838-5p, hsa-miR-6840-3p,
hsa-miR-6842-5p, hsa-miR-6843-3p, hsa-miR-6845-3p, hsa-miR-6845-5p, hsa-miR-6847-5p, hsa-miR-6848-3p, hsa-miR-6849-3p, hsa-miR-6849-5p, hsa-miR-6851-5p, hsa-miR-6852-5p, hsa-miR-6853-5p, hsa-miR-6855-5p, hsa-miR-6856-3p, hsa-miR-6856-5p, hsa-miR-6858-3p, hsa-miR-6859-5p, hsa-miR-6860, hsa-miR-6862-5p, hsa-miR-6864-3p, hsa-miR-6867-3p, hsa-miR-6867-5p, hsa-miR-6868-3p, hsa-miR-6869-3p, hsa-miR-6870-3p, hsa-miR-6870-5p,
hsa-miR-6871-5p, hsa-miR-6872-3p, hsa-miR-6873-3p, hsa-miR-6873-5p, hsa-miR-6874-3p, hsa-miR-6875-3p, hsa-miR-6875-5p, hsa-miR-6876-5p, hsa-miR-6877-5p, hsa-miR-6878-3p, hsa-miR-6878-5p, hsa-miR-6879-5p, hsa-miR-6880-5p, hsa-miR-6882-5p, hsa-miR-6883-3p, hsa-miR-6883-5p, hsa-miR-6884-5p, hsa-miR-6885-3p, hsa-miR-6886-5p, hsa-miR-6888-3p, hsa-miR-6889-5p, hsa-miR-6890-3p, hsa-miR-6891-3p, hsa-miR-6891-5p, hsa-miR-6892-3p,
hsa-miR-6893-5p, hsa-miR-6895-3p, hsa-miR-7-1-3p, hsa-miR-7-2-3p, hsa-miR-7-5p, hsa-miR-708-5p, hsa-miR-7106-5p, hsa-miR-7110-3p, hsa-miR-7110-5p, hsa-miR-7111-5p, hsa-miR-7112-3p, hsa-miR-7112-5p, hsa-miR-7113-3p, hsa-miR-7113-5p, hsa-miR-7150, hsa-miR-7151-3p, hsa-miR-7154-5p, hsa-miR-7155-5p, hsa-miR-7156-5p, hsa-miR-7158-3p, hsa-miR-7160-5p, hsa-miR-7161-3p, hsa-miR-7161-5p, hsa-miR-744-3p, hsa-miR-744-5p,
hsa-miR-758-5p, hsa-miR-759, hsa-miR-760, hsa-miR-764, hsa-miR-765, hsa-miR-766-3p, hsa-miR-766-5p, hsa-miR-769-3p, hsa-miR-769-5p, hsa-miR-7703, hsa-miR-7704, hsa-miR-7705, hsa-miR-7843-5p, hsa-miR-7845-5p, hsa-miR-7847-3p, hsa-miR-7849-3p, hsa-miR-7854-3p, hsa-miR-7855-5p, hsa-miR-7977, hsa-miR-8055, hsa-miR-8057, hsa-miR-8060, hsa-miR-8063, hsa-miR-8066, hsa-miR-8069,
hsa-miR-8072, hsa-miR-8078, hsa-miR-8081, hsa-miR-8085, hsa-miR-8086, hsa-miR-8087, hsa-miR-8089, hsa-miR-8485, hsa-miR-873-5p, hsa-miR-874-5p, hsa-miR-876-5p, hsa-miR-877-3p, hsa-miR-885-5p, hsa-miR-887-5p, hsa-miR-888-3p, hsa-miR-888-5p, hsa-miR-889-3p, hsa-miR-891a-3p, hsa-miR-892a, hsa-miR-892b, hsa-miR-9-5p, hsa-miR-922, hsa-miR-92a-2-5p, hsa-miR-92a-3p, hsa-miR-92b-3p,
hsa-miR-92b-5p, hsa-miR-93-3p, hsa-miR-93-5p, hsa-miR-933, hsa-miR-939-3p, hsa-miR-939-5p, hsa-miR-940, hsa-miR-944, hsa-miR-96-5p, hsa-miR-98-3p, hsa-miR-98-5p
